GO term: acylglycerol kinase activity
Species: Xenopus tropicalis
Database: Gene Ontology annotations
Description: Catalysis of the reaction: ATP + acylglycerol = ADP + acyl-sn-glycerol 3-phosphate.
Identifier: GO:0047620
Parent terms: is a kinase activity; is a phosphotransferase activity, alcohol group as acceptor
Aspect: molecular function
Evidence codes: IBA biological aspect of ancestor; IEA electronic annotation

Genes annotated directly (1):
- agk (acylglycerol kinase): enables, IEA; IBA
